# GO0006120 mitochondrial electron transport nadh to ubiquinone

Organism: Mus musculus
Source: miEAA, miRWalk GO mature

microRNAs (9):
mmu-let-7d-5p, mmu-miR-381-3p, mmu-miR-34b-5p, mmu-miR-124-3p, mmu-miR-495-3p, mmu-miR-15a-5p, mmu-miR-30d-5p, mmu-miR-30a-5p, mmu-miR-206-3p
